Dipodomys merriami: curated Gene Ontology annotations
Source: UniProt-GOA
Evidence codes: ISS sequence or structural similarity

water channel activity (molecular function, GO:0015250)
- AQP4 (Aquaporin-4): enables, ISS

cerebrospinal fluid circulation (biological process, GO:0090660)
- AQP4: involved in, ISS

intracellular water homeostasis (biological process, GO:0009992)
- AQP4: involved in, ISS

multicellular organismal-level water homeostasis (biological process, GO:0050891)
- AQP4: involved in, ISS

protein homotetramerization (biological process, GO:0051289)
- AQP4: involved in, ISS

water transport (biological process, GO:0006833)
- AQP4: involved in, ISS

astrocyte end-foot (cellular component, GO:0097450)
- AQP4: located in, ISS

basolateral plasma membrane (cellular component, GO:0016323)
- AQP4: located in, ISS

endosome membrane (cellular component, GO:0010008)
- AQP4: located in, ISS

plasma membrane (cellular component, GO:0005886)
- AQP4: located in, ISS

sarcolemma (cellular component, GO:0042383)
- AQP4: located in, ISS
